Organism: Drosophila melanogaster
Source: Gene Ontology annotations
Aspect: biological process
Evidence codes: IBA biological aspect of ancestor; IEA electronic annotation; IGI genetic interaction; ISS sequence or structural similarity

Genes annotated directly (6):
- CG14803 (uncharacterized protein): involved in, IEA; ISS; IBA
- CG7457 (uncharacterized protein): involved in, ISS; IBA
- mus81 (mus81): involved in, IEA
- DNAlig4 (DNA ligase 4): involved in, IGI with PolQ PMID:27849606
- PolQ (DNA polymerase theta): involved in, IGI with DNAlig4 PMID:27849606
- CG10336 (uncharacterized protein): involved in, IEA

Genes annotated directly: involved in, IBA (5):
ADD1 BOD1 Gen Marcal1 nopo

Further genes annotated to more specific terms (2):
- Dna2 (DNA replication helicase/nuclease 2)
- spn-A (spindle A)

GO term: replication fork processing
The process in which a DNA replication fork that has stalled is restored to a functional state and replication is restarted. The stalling may be due to DNA damage, DNA secondary structure, bound proteins, dNTP shortage, or other causes.
Identifier: GO:0031297
Synonyms: collapsed replication fork processing; recovery from replication fork arrest; recovery from replication fork stalling
Parent terms: is a DNA-templated DNA replication maintenance of fidelity
Child terms with annotated genes: replication fork reversal (1); mitotic recombination-dependent replication fork processing (1)
